# xenobiotic metabolic process

Organism: Escherichia coli K-12
Source: Gene Ontology annotations
Aspect: biological process
Evidence codes: IDA direct assay; IMP mutant phenotype

The chemical reactions and pathways involving a xenobiotic compound, a compound foreign to the organism exposed to it. It may be synthesized by another organism (like ampicilin) or it can be a synthetic chemical.

Genes annotated directly (3):
- emrE (multidrug/betaine/choline efflux transporter EmrE): acts upstream of or within, IMP PMID:1320256
- yieF (quinone reductase): acts upstream of or within, IMP PMID:16621832
- nemA (N-ethylmaleimide reductase): acts upstream of or within, IDA PMID:9013822

Further genes annotated to more specific terms (28):
- paaH (3-hydroxyadipyl-CoA dehydrogenase)
- mhpA (3-(3-hydroxyphenyl)propanoate hydroxylase)
- paaD (phenylacetate degradation protein)
- hcaF (putative 3-phenylpropionate/cinnamate dioxygenase subunit beta)
- paaX (DNA-binding transcriptional repressor PaaX)
- mhpE (4-hydroxy-2-oxovalerate aldolase)
- yjcS (linear primary-alkylsulfatase)
- paaZ (fused 3-oxo-5,6-dehydrosuberyl-CoA semialdehyde dehydrogenase and oxepin-CoA hydrolase)
- mhpB (3-carboxyethylcatechol 2,3-dioxygenase)
- fadA (3-ketoacyl-CoA thiolase)
- hcaD (putative 3-phenylpropionate/cinnamate dioxygenase ferredoxin reductase subunit)
- paaK (phenylacetate-CoA ligase)
- mhpD (2-hydroxypentadienoate hydratase)
- paaE (phenylacetyl-CoA 1,2-epoxidase, reductase subunit)
- paaA (phenylacetyl-CoA 1,2-epoxidase, monooxygenase subunit)
- paaI (phenylacetyl-CoA thioesterase)
- paaJ (beta-ketoadipyl-CoA thiolase)
- mhpF (acetaldehyde dehydrogenase (acetylating) MhpF)
- feaB (phenylacetaldehyde dehydrogenase)
- paaG (putative ring 1,2-epoxyphenylacetyl-CoA isomerase (oxepin-CoA forming))
- mhpC (2-hydroxy-6-ketonona-2,4-dienedioate hydrolase)
- hcaB (2,3-dihydroxy-2,3-dihydrophenylpropionate dehydrogenase)
- paaF (putative 2,3-dehydroadipyl-CoA hydratase)
- hcaC (putative 3-phenylpropionate/cinnamate dioxygenase ferredoxin subunit)
- paaC (phenylacetyl-CoA 1,2-epoxidase, structural subunit)
- hcaE (putative 3-phenylpropionate/cinnamate dioxygenase subunit alpha)
- paaB (phenylacetyl-CoA 1,2-epoxidase subunit B)
- paaY (2-hydroxycyclohepta-1,4,6-triene-1-carboxyl-CoA thioesterase)

Identifier: GO:0006805
Synonyms: xenobiotic metabolism
Parent terms: is a metabolic process; part of cellular response to xenobiotic stimulus
Child terms with annotated genes: dodecyl sulfate metabolic process (1); xenobiotic catabolic process (27)
